NARATRIPTAN
Homo sapiens, DGIdb

Targets (5):
- HTR1B (5-hydroxytryptamine receptor 1B): agonist; GuideToPharmacology, TEND, TTD, TdgClinicalTrial
- HTR1A (5-hydroxytryptamine receptor 1A): agonist; GuideToPharmacology, TdgClinicalTrial
- HTR1E (5-hydroxytryptamine receptor 1E): agonist; GuideToPharmacology
- HTR1D (5-hydroxytryptamine receptor 1D): agonist; GuideToPharmacology, TEND, TdgClinicalTrial
- HTR1F (5-hydroxytryptamine receptor 1F): agonist; GuideToPharmacology, TEND, TdgClinicalTrial
